Regulator: Zfx (zinc finger protein X-linked)
Organism: Mus musculus
Source: RegNetwork

Targets (3152):
0610009L18Rik, 0610039K10Rik, 1110020A21Rik, 1110046J04Rik, 1110065P20Rik, 1600012H06Rik, 1600014C23Rik, 1600020E01Rik, 1600029O15Rik, 1700001G11Rik, 1700001O22Rik, 1700007L15Rik, 1700008J07Rik, 1700013G24Rik, 1700020M21Rik, 1700028E10Rik, 1700030A11Rik, 1700052I22Rik, 1700052K11Rik, 1700066M21Rik, 1700067K01Rik, 1700101I11Rik, 1700105P06Rik, 1810019D21Rik, 1810062O18Rik,
2210039B01Rik, 2210408I21Rik, 2300009A05Rik, 2310009B15Rik, 2310022B05Rik, 2310034G01Rik, 2310068J16Rik, 2310069G16Rik, 2500004C02Rik, 2510039O18Rik, 2610005L07Rik, 2610035F20Rik, 2610524H06Rik, 2810029C07Rik, 2810408I11Rik, 2900097C17Rik, 3110001I22Rik, 3830408C21Rik, 4632428C04Rik, 4930413G21Rik, 4930429B21Rik, 4930447C04Rik, 4930465K10Rik, 4930467D21Rik, 4930473A02Rik,
4930483J18Rik, 4930483O08Rik, 4930513N10Rik, 4930528A17Rik, 4930539J05Rik, 4930558J18Rik, 4930583K01Rik, 4930599N23Rik, 4931440J10Rik, 4933411E08Rik, 4933421O10Rik, 4933424G06Rik, 4933427D14Rik, 5031425E22Rik, 5430402O13Rik, 5430416N02Rik, 5730409E04Rik, 6230400D17Rik, 6430562O15Rik, 6820408C15Rik, 6820431F20Rik, 9230114K14Rik, 9430015G10Rik, 9430083A17Rik, 9430091E24Rik,
9530068E07Rik, 9530080O11Rik, A230020J21Rik, A330041J22Rik, A730017L22Rik, A930004D18Rik, AA543186, AA960436, Aagab, Aatf, Abcb10, Abcb4, Abcc1, Abcd3, Abhd10, Abhd12, Abhd16b, Abhd17b, Abhd8, Abl1, Abraxas2, Abtb2, Acaa1a, Acaa1b, Acads,
Acbd5, Accsl, Ackr3, Acot1, Acot2, Acot4, Acot6, Acot7, Acox1, Acp6, Acsl3, Acsl6, Actg1, Actl6a, Actr1a, Actr3, Actr8, Acvr2a, Ada, Adad1, Adam10, Adam22, Adap1, Adar, Adcy3,
Adcy9, Add1, Add3, Adnp2, Adpgk, Adsl, Adss, Aen, Aff4, Afg1l, Afg3l1, Afg3l2, Agbl5, Agfg1, Agl, Ago1, Ago2, Agpat2, Agpat3, Agtrap, Ahctf1, Ahcyl1, Ahsa2, AI314180, AI314976,
AI316807, AI467606, AI846148, AI854517, Aida, Aig1, Aip, Ajuba, Ak1, Akap1, Akap12, Akirin2, Akr1b1, Akt1, Aldh3a2, Aldh7a1, Alkbh1, Alkbh3, Alpk3, Alyref, Amd1, Amd2, Amdhd1, Amfr, Amigo2,
Ammecr1l, Ampd2, Ampd3, Anapc11, Anapc13, Anapc2, Angel2, Ank, Ankle2, Ankrd10, Ankrd13c, Ankrd17, Ankrd26, Ankrd27, Ankrd28, Ankrd37, Ankrd39, Ankrd40, Ankrd46, Ankrd50, Ankrd52, Anp32b, Ap2a2, Ap5m1, Ap5z1,
Apba3, Apbb1, Apbb2, Api5, Apoc1, Apon, Appbp2, Appbp2os, Arc, Arf5, Arfgap2, Arfgef2, Arfip2, Arglu1, Arhgap21, Arhgap39, Arhgap4, Arhgef25, Arhgef5, Arhgef7, Arid1b, Arid2, Arid4b, Arih1, Arih2,
Ark2n, Arl10, Arl2, Arl2bp, Arl5a, Arl6, Arl6ip6, Arl8a, Armc6, Armh3, Arnt2, Arpc4, Arpc5l, Arv1, Asah1, Asap1, Asap2, Asb6, Asb8, Asf1a, Asf1b, Aspa, Atad1, Atad2b, Atf7,
Atg13, Atg2a, Atg4b, Atg4c, Atic, Atl1, Atl3, Atp11b, Atp13a1, Atp13a2, Atp1b3, Atp2a2, Atp5f1a, Atp5f1b, Atp5f1d, Atp5if1, Atp5mc2, Atp5mc3, Atp5mk, Atp5pf, Atp6v0a2, Atp6v0d1, Atp6v1b2, Atp6v1f, Atp9b,
Atpaf1, Atpaf2, Atr, Atxn10, Atxn1l, Atxn2l, AU019823, Auh, AV051173, Aven, Avl9, AW046200, AW549877, AW554918, AW555464, Axin1, B230217O12Rik, B3galnt1, B3gnt2, B3gnt7, B4galnt1, B4galt2, B4galt4, B4galt6, B9d1,
Babam2, Bag1, Bak1, Banp, Bap1, Baz1b, Bbs2, BC024659, BC027231, BC030336, BC037704, BC046404, BC049762, BC053749, BC057079, BC061194, BC066135, BC089491, BC096441, BC107364, Bcap29, Bcas2, Bcl2l1, Bcl3, Bcl6b,
Bcl7b, Bcl7c, Bcl9l, Begain, Bfar, Bfsp1, Bhlhb9, Bicd1, Blm, Bloc1s1, Bltp3b, Bmi1, Bmp4, Bmpr1a, Bmpr2, Boll, Bop1, Bora, Bpnt2, Brat1, Brd1, Brd10, Brd2, Brd3, Brd4,
Brd7, Brf1, Bricd5, Brk1, Brwd1, Btaf1, Btbd19, Btbd8, Btf3, Btg2, Btg3, Btrc, Bzw1, C130036L24Rik, C1qbp, C1ql1, C2cd2, C2cd3, C330013E15Rik, C80913, Cab39, Cables2, Cacfd1, Cacng7, Cactin,
Cacybp, Calcoco2, Calr, Camk2b, Camsap1, Cand1, Canx, Capn2, Capn3, Caprin1, Capzb, Carf, Carm1, Carnmt1, Cars2, Caskin2, Casq2, Castor1, Catsper2, Catsperd, Catsperz, Cbfa2t2, Cbfb, Cbln1, Cbln1os,
Cbln3, Cbr1, Cbx3, Cc2d1a, Ccar1, Ccdc112, Ccdc117, Ccdc12, Ccdc124, Ccdc137, Ccdc15, Ccdc157, Ccdc166, Ccdc17, Ccdc50, Ccdc59, Ccdc85c, Ccdc87, Ccdc92, Ccl25, Ccnb1, Ccnb2, Ccnc, Ccnd1, Ccne2,
Ccnf, Ccnk, Ccnl1, Ccnl2, Ccnq, Ccny, Cct6a, Cct7, Cct8, Cd37, Cd59a, Cd59b, Cd63, Cd81, Cdadc1, Cdan1, Cdc16, Cdc23, Cdc26, Cdc27, Cdc40, Cdc42ep4, Cdc42se2, Cdc50b, Cdc73,
Cdca2, Cdca5, Cdca7l, Cdk1, Cdk11b, Cdk13, Cdk2ap1, Cdk2ap2, Cdk6, Cdk7, Cdk9, Cdkn2c, Cdx1, Cebpg, Celf5, Cenpc1, Cenph, Cenpn, Cenpv, Cep112, Cep120, Cep164, Cep192, Cep250, Cep57,
Cep63, Cep68, Cep72, Cep85l, Cept1, Cerk, Cers1, Cers2, Cers4, Cfap298, Cfap418, Cfap57, Cfl1, Cfl2, Cgas, Cggbp1, Champ1, Chchd10, Chchd4, Chd1, Chd6, Chd9, Cherp, Chgb, Chic2,
Chmp2a, Chmp3, Chmp4b, Chordc1, Chpf, Chrac1, Chst14, Chsy1, Cibar1, Cimap1b, Cipc, Ciz1, Clasp2, Clcc1, Clint1, Clip1, Clip4, Clk1, Clk3, Clk4, Clock, Cltc, Cmas, Cmtm3, Cmtm4,
Cnbp, Cndp2, Cnga4, Cnn2, Cnnm3, Cnot1, Cnot11, Cnot6l, Cnot9, Cnppd1, Cnpy3, Cntln, Coa5, Coasy, Cog5, Commd3, Commd7, Commd8, Copa, Copb1, Copb2, Copg2, Cops2, Cops4, Cops8,
Cops9, Coq2, Cox18, Cox4i1, Cox5a, Cox7c, Cox8a, Cox8b, Cpd, Cplane1, Cpne1, Cpq, Cpsf4l, Cpsf7, Cpt2, Crb2, Creb1, Creb3, Crebl2, Crebzf, Crk, Crls1, Crmp1, Crnde, Crocc,
Crppa, Crtac1, Crtap, Cry1, Cryzl1, Cs, Cse1l, Csnk1a1, Csnk1d, Csnk2a2, Csrnp2, Cstf1, Ctbp1, Ctcf, Ctdsp1, Ctdspl2, Ctf1, Ctnna1, Ctnnal1, Ctps1, Ctsl, Cttn, Cul1, Cul3, Cul4a,
Cul5, Cwc15, Cwc22, Cyb561, Cyb5b, Cyb5d2, Cyb5r4, Cyp20a1, Cyp4a31, Cyp4f17, Cyp7b1, Cyrib, D030047H15Rik, D130020L05Rik, D1Pas1, D2hgdh, D330023K18Rik, D330041H03Rik, D5Ertd579e, D630045J12Rik, D8Ertd738e, Dag1, Dalrd3, Dand5, Dars1,
Daxx, Dazap1, Dazl, Dcaf1, Dcaf10, Dcaf11, Dcaf13, Dcaf8, Dcbld2, Dclre1a, Dcp2, Dcun1d1, Dcun1d5, Ddb1, Ddhd2, Ddr1, Ddrgk1, Ddx23, Ddx31, Ddx4, Ddx42, Ddx43, Ddx5, Ddx52, Ddx54,
Ddx59, Ddx6, Deaf1, Def6, Degs1, Dennd1b, Dennd4c, Dennd6a, Dennd6b, Dffb, Dgcr2, Dgcr8, Dgkd, Dgke, Dgkz, Dhfr, Dhx15, Dhx30, Dhx32, Dicer1, Dimt1, Dip2c, Dis3, Dis3l, Dld,
Dlg5, Dlgap3, Dmc1, Dmtn, Dmxl1, Dnaaf8, Dnaja2, Dnajb1, Dnajb4, Dnajb6, Dnajc1, Dnajc11, Dnajc16, Dnajc17, Dnajc21, Dnajc25, Dnajc5, Dnajc8, Dnd1, Dnlz, Dnmt3a, Dnttip1, Doc2g, Dock3, Dock7,
Dolk, Dop1a, Dph6, Dpp8, Dpy19l1, Dpy19l4, Drap1, Dstn, Dstyk, Dtx4, Dus4l, Dusp11, Dusp16, Dusp4, Dusp7, Dut, Dync2i1, Dync2i2, Dynll2, Dynlt1a, Dynlt1b, Dynlt4, Dyrk1a, Dzip3, E030011O05Rik,
E130308A19Rik, E2f1, Eaf2, Ears2, Ebag9, Ebpl, Ece2, Echdc2, Eci2, Ecrg4, Edem1, Eea1, Eef1a1, Eef1b2, Eef1d, Eefsec, Egfl7, Egln1, Ehmt2, Eid2b, Eif1a, Eif2a, Eif2ak4, Eif2b1, Eif2b4,
Eif2s2, Eif3a, Eif3e, Eif3j1, Eif3j2, Eif3m, Eif4a1, Eif4a2, Eif4a3, Eif4e2, Eif4enif1, Eif4g1, Eif4g2, Eif4h, Eif5a, Elavl1, Elavl4, Eloa, Eloc, Elovl7, Elp2, Emc10, Emc4, Emc6, Eme2,
Emid1, Eml1, Endod1, Endov, Enoph1, Entpd7, Eogt, Epb41l3, Epc1, Epcam, Epm2a, Epm2aip1, Epop, Eprs1, Eps15, Eps15l1, Eral1, Erap1, Erbin, Ercc4, Ergic1, Erh, Eri3, Erlec1, Ero1a,
Erp29, Esco1, Esrra, Esyt2, Etaa1, Ets2, Etv4, Etv5, Evc, Evc2, Evl, Ewsr1, Exd2, Exoc3l, Exosc2, Exosc6, Exosc7, Exosc8, Exosc9, Ext2, Extl3, F2, F420014N23Rik, Faap20, Fabp3,
Fahd1, Faim, Fam110a, Fam110b, Fam117b, Fam120a, Fam120aos, Fam120b, Fam171b, Fam174a, Fam178b, Fam185a, Fam20c, Fam221b, Fam227b, Fam228a, Fam229a, Fam53a, Fam53c, Fam76b, Fam98b, Fam98c, Fanca, Fancd2os, Fancm,
Fank1, Far1, Farp2, Farsa, Fasn, Fastkd5, Fbln1, Fbxl12os, Fbxl14, Fbxl4, Fbxl5, Fbxo11, Fbxo16, Fbxo21, Fbxo25, Fbxo3, Fbxo30, Fbxo33, Fbxo34, Fbxo38, Fbxo4, Fbxo42, Fbxo6, Fbxo7, Fbxo9,
Fbxw11, Fbxw2, Fbxw4, Fbxw8, Fbxw9, Fcho2, Fchsd2, Fdx1, Fem1c, Fer1l5, Fes, Ffar4, Fgd2, Fgf8, Fh1, Fhip1b, Fhip2a, Fhit, Fhl4, Fip1l1, Fis1, Fjx1, Fkbp10, Fkbp1a, Fkbp3,
Fkbp4, Fkbp6, Fkbp9, Fkrp, Flicr, Flot2, Flvcr1, Fmr1, Fmr1os, Fnip1, Fnta, Foxa3, Foxh1, Foxj2, Foxj3, Foxk1, Foxk2, Foxm1, Fpgs, Frat1, Frmd6, Frs2, Fsaf1, Fscn3, Fsd1l,
Fsd2, Ftl1, Fubp1, Furin, Fus, Fut2b, Fxn, Fxr1, Fxr2, Fyttd1, Fzd10os, Fzd8, Fzr1, G3bp1, G6pc3, G730013B05Rik, Gaa, Gabarapl1, Gabbr1, Gabpb1, Gadd45gip1, Galk1, Galnt1, Galnt11, Galnt2,
Galnt7, Galnt9, Gamt, Gapdh, Garin5a, Gars1, Gart, Gatad1, Gbe1, Gcdh, Gckr, Gclc, Gclm, Gcn1, Gcsh, Gde1, Gdf1, Gdf15, Gfer, Gfod2, Ggnbp2, Ggps1, Gimap9, Gins1, Gipc1,
Git1, Gkap1, Glb1l, Gldc, Gli3, Glt1d1, Glt8d1, Gltp, Glud1, Glul, Gm10033, Gm10052, Gm10069, Gm10190, Gm10789, Gm11240, Gm11627, Gm12191, Gm12359, Gm12522, Gm128, Gm12830, Gm12992, Gm13031, Gm13034,
Gm13363, Gm13375, Gm13483, Gm13580, Gm15545, Gm1647, Gm16596, Gm16897, Gm17801, Gm20199, Gm20324, Gm20337, Gm20556, Gm2518, Gm38431, Gm4013, Gm4285, Gm5129, Gm5134, Gm5512, Gm5577, Gm5617, Gm5643, Gm5801, Gm6644,
Gm6793, Gm6981, Gm7334, Gm7367, Gm9958, Gmeb1, Gmeb2, Gmfb, Gmps, Gna12, Gnas, Gnasas1, Gne, Gnl2, Gnl3, Gnpat, Gnptg, Golga2, Golga5, Gorasp1, Gosr1, Gpat4, Gpatch2l, Gpha2, Gphn,
Gpr137, Gpr27, Gpr75, Gps1, Gpsm1, Gpx4, Gpx7, Gramd1a, Grhl2, Grid2ip, Grin2d, Grk4, Grk6, Grsf1, Gse1, Gsk3a, Gspt1, Gstp1, Gstz1, Gt(ROSA)26Sor, Gtf2h1, Gtf2i, Gtf3a, Gtf3c1, Gtf3c5,
Gucd1, H1f1, H1f2, H1f4, H2-DMa, H2-Q6, H2-Q8, H2ac19, H2ax, H2bc18, H2bc27, H2bc6, H3c13, H3c14, H3c15, H3c2, H3c3, H3c4, H3c6, H3c7, H4c2, H6pd, Hacd3, Hapstr1, Hat1,
Haus4, Hbs1l, Hck, Hcn3, Hcst, Hdac2, Hdac3, Hdac7, Hdgf, Hdgfl2, Hdhd2, Hdlbp, Hectd1, Herc2, Herpud2, Hes1, Hexd, Hexim2, Hfm1, Hhat, Hibadh, Hif1a, Higd1a, Hip1r, Hipk3,
Hirip3, Hltf, Hmces, Hmga1, Hmga1b, Hmgb1, Hmgb2, Hmgcr, Hmgxb4, Hnrnpa0, Hnrnpa1, Hnrnpa3, Hnrnpab, Hnrnpd, Hnrnpdl, Hnrnpf, Hnrnph1, Hnrnpm, Hnrnpr, Hnrnpu, Hnrnpul1, Hnrnpul2, Homer1, Homez, Hook1,
Hormad1, Hp1bp3, Hpn, Hps5, Hps6, Hras, Hsd17b4, Hsf1, Hsf2bp, Hsf5, Hspa13, Hspa4, Hspa5, Hspa8, Hspb6, Hspb9, Hspe1, Hspg2, Hsph1, Ica1l, Icmt, Id2, Idh1, Idua, Iffo2,
Ift122, Ift38, Ift52, Ift74, Ift88, Igf2bp1, Igf2bp3, Igfals, Igfbp7, Il17d, Il17rc, Il23a, Ilkap, Imp3, Impdh1, Ina, Inca1, Ing2, Inha, Ino80, Ino80d, Ino80dos, Inpp1, Inpp5f, Insr,
Ints12, Ints14, Ints15, Ints5, Ints6, Ints8, Ipmk, Ipp, Iqcb1, Iqcg, Iqck, Iqgap2, Iqsec1, Ireb2, Irf2bp1, Irf2bp2, Irf2bpl, Irf3, Iscu, Islr2, Ist1, Itch, Itfg1, Itga5, Itga6,
Itgav, Itgb1, Itpa, Itpkc, Itsn1, Itsn2, Ivd, Jade1, Jagn1, Jak1, Jak2, Jak3, Jarid2, Josd1, Jund, Kank2, Kat2a, Kat5, Kat6a, Kat7, Katnal1, Katnip, Kbtbd2, Kbtbd3, Kbtbd7,
Kcmf1, Kcnb1, Kcnh2, Kcnk1, Kcnk5, Kctd13, Kctd18, Kctd20, Kdelr1, Kdf1, Kdm1a, Kdm2a, Kdm3b, Kdm4a, Kdm4b, Kdm4c, Kdm4d, Kdm5b, Kdm6a, Khk, Khsrp, Kif13a, Kif1b, Kif1c, Kif5b,
Kifc3, Kin, Kiz, Klc1, Klc2, Klf14, Klf15, Klf2, Klhdc2, Klhdc3, Klhl11, Klhl17, Klhl21, Klhl22, Klhl24, Klhl28, Klhl34, Klhl42, Klhl9, Klk11, Kmt2b, Kmt2c, Kpna1, Kpna3, Kpna4,
Kpnb1, Krit1, Krt42, Krtcap3, Kxd1, L1td1, Lacc1, Lamp1, Lamtor2, Larp1, Larp4, Larp4b, Lats1, Lats2, Lbr, Ldhb, Ldlrad2, Lekr1, Lemd2, Leng8, Leprotl1, Letm1, Letm2, Lgals1, Lgalsl,
Lims1, Lin9, Lins1, Lipe, Lipo1, Lipt2, Llgl2, Lman2, Lmna, Lmnb1, Lnpep, Lnx2, Lonp2, Lpcat1, Lpgat1, Lpin2, Lpp, Lrba, Lrfn4, Lrig3, Lrp10, Lrp11, Lrp3, Lrrc14, Lrrc41,
Lrrc42, Lrrc47, Lrrc58, Lrrc59, Lrrc8d, Lrsam1, Lsm4, Lsm6, Ltap1, Ltb4r1, Ltk, Luc7l3, Ly75, Lyrm1, Lysmd2, Lysmd4, Lztfl1, Lztr1, Macroh2a1, Mad2l1, Maf1, Mafa, Mafg, Maip1, Majin,
Malat1, Malsu1, Malt1, Man1b1, Man1c1, Man2c1os, Maneal, Manf, Mansc4, Map10, Map1b, Map1s, Map2k1, Map2k2, Map2k4, Map2k5, Map3k10, Map3k20, Map3k3, Map4k3, Map4k5, Mapk1, Mapk14, Mapk1ip1, Mapk4,
Mapk8ip3, Mapkapk5, Marchf5, Marchf7, Mark1, Mark2, Marveld1, Mat2b, Matcap1, Matr3, Mavs, Maz, Mboat7, Mbtd1, Mbtps1, Mbtps2, Mcf2l, Mcm3ap, Mcoln1, Mcph1, Mcur1, Mdm2, Me1, Me2, Meaf6,
Med15, Med17, Med21, Med22, Med26, Med8, Mef2a, Mef2d, Mesp2, Metap1, Mettl23, Mettl24, Mettl28, Mettl9, Mex3c, Mff, Mfn2, Mfng, Mfsd12, Mga, Mgat3, Mgat4b, Mgme1, Mia2, Mia3,
Mib1, Mib2, Micall1, Micos10, Micu3, Mideas, Mief2, Mier1, Mif4gd, Mindy1, Mindy4, Mir1191, Mir1195, Mir124-2hg, Mir1306, Mir141, Mir143, Mir145a, Mir148a, Mir17, Mir17hg, Mir18, Mir181c, Mir181d, Mir1893,
Mir1898, Mir1906-1, Mir191, Mir1945, Mir1946b, Mir1949, Mir1958, Mir195a, Mir1962, Mir1982, Mir19a, Mir19b-1, Mir200b, Mir200c, Mir20a, Mir210, Mir26b, Mir2861, Mir294, Mir295, Mir3057, Mir3060, Mir3077, Mir3091, Mir343,
Mir3960, Mir3965, Mir425, Mir497, Mir5100, Mir5106, Mir5115, Mir5118, Mir5124b, Mir5131, Mir6239, Mir6341, Mir6343, Mir6352, Mir6366, Mir6367, Mir6374, Mir6375, Mir6376, Mir6378, Mir6384, Mir6387, Mir6395, Mir6400, Mir6412,
Mir6413, Mir6414, Mir677, Mir686, Mir702, Mir705, Mir709, Mir713, Mir717, Mir760, Mir762, Mir804, Mir92-1, Miso1, Mkln1, Mkln1os, Mlf2, Mlh1, Mlh3, Mll2, Mllt10, Mllt11, Mlx, Mlycd, Mmaa,
Mme, Mmp11, Mmp14, Mmp23, Mms22l, mmu-let-7a-1-3p, mmu-let-7a-5p, mmu-let-7d-3p, mmu-let-7d-5p, mmu-let-7f-1-3p, mmu-let-7f-5p, mmu-let-7g-3p, mmu-let-7g-5p, mmu-let-7i-3p, mmu-let-7i-5p, mmu-miR-10b-3p, mmu-miR-10b-5p, mmu-miR-128-1-5p, mmu-miR-128-3p, mmu-miR-1306-3p, mmu-miR-1306-5p, mmu-miR-130a-3p, mmu-miR-130a-5p, mmu-miR-133b-3p, mmu-miR-133b-5p,
mmu-miR-135a-1-3p, mmu-miR-135a-5p, mmu-miR-140-3p, mmu-miR-140-5p, mmu-miR-141-3p, mmu-miR-141-5p, mmu-miR-143-3p, mmu-miR-143-5p, mmu-miR-145a-3p, mmu-miR-145a-5p, mmu-miR-148a-3p, mmu-miR-148a-5p, mmu-miR-153-3p, mmu-miR-153-5p, mmu-miR-154-3p, mmu-miR-154-5p, mmu-miR-17-3p, mmu-miR-17-5p, mmu-miR-181c-3p, mmu-miR-181c-5p, mmu-miR-181d-5p, mmu-miR-183-3p, mmu-miR-183-5p, mmu-miR-184-3p, mmu-miR-184-5p,
mmu-miR-185-3p, mmu-miR-185-5p, mmu-miR-1897-3p, mmu-miR-1897-5p, mmu-miR-18a-3p, mmu-miR-18a-5p, mmu-miR-191-3p, mmu-miR-191-5p, mmu-miR-195a-3p, mmu-miR-195a-5p, mmu-miR-1964-3p, mmu-miR-1964-5p, mmu-miR-1965, mmu-miR-196b-3p, mmu-miR-196b-5p, mmu-miR-1982-5p, mmu-miR-1982.1-3p, mmu-miR-1982.2-3p, mmu-miR-19a-3p, mmu-miR-19a-5p, mmu-miR-19b-1-5p, mmu-miR-19b-3p, mmu-miR-200b-3p, mmu-miR-200b-5p, mmu-miR-200c-3p,
mmu-miR-200c-5p, mmu-miR-206-3p, mmu-miR-206-5p, mmu-miR-20a-3p, mmu-miR-20a-5p, mmu-miR-210-3p, mmu-miR-210-5p, mmu-miR-212-3p, mmu-miR-212-5p, mmu-miR-23b-3p, mmu-miR-23b-5p, mmu-miR-26b-3p, mmu-miR-26b-5p, mmu-miR-294-3p, mmu-miR-294-5p, mmu-miR-295-3p, mmu-miR-295-5p, mmu-miR-3057-3p, mmu-miR-3057-5p, mmu-miR-3058-3p, mmu-miR-3058-5p, mmu-miR-3060-3p, mmu-miR-3060-5p, mmu-miR-3063-3p, mmu-miR-3063-5p,
mmu-miR-3077-3p, mmu-miR-3077-5p, mmu-miR-3081-3p, mmu-miR-3081-5p, mmu-miR-3086-3p, mmu-miR-3086-5p, mmu-miR-3088-3p, mmu-miR-3088-5p, mmu-miR-3089-3p, mmu-miR-3089-5p, mmu-miR-3091-3p, mmu-miR-3091-5p, mmu-miR-31-3p, mmu-miR-31-5p, mmu-miR-322-3p, mmu-miR-322-5p, mmu-miR-325-3p, mmu-miR-325-5p, mmu-miR-342-3p, mmu-miR-342-5p, mmu-miR-344d-1-5p, mmu-miR-344d-2-5p, mmu-miR-344d-3p, mmu-miR-344e-3p, mmu-miR-344e-5p,
mmu-miR-344f-3p, mmu-miR-344f-5p, mmu-miR-344h-3p, mmu-miR-344h-5p, mmu-miR-361-3p, mmu-miR-361-5p, mmu-miR-365-2-5p, mmu-miR-365-3p, mmu-miR-377-3p, mmu-miR-377-5p, mmu-miR-378a-3p, mmu-miR-378a-5p, mmu-miR-383-3p, mmu-miR-383-5p, mmu-miR-423-3p, mmu-miR-423-5p, mmu-miR-425-3p, mmu-miR-425-5p, mmu-miR-450a-1-3p, mmu-miR-450a-2-3p, mmu-miR-450a-5p, mmu-miR-450b-3p, mmu-miR-450b-5p, mmu-miR-496a-3p, mmu-miR-496a-5p,
mmu-miR-497-3p, mmu-miR-497-5p, mmu-miR-541-3p, mmu-miR-541-5p, mmu-miR-542-3p, mmu-miR-542-5p, mmu-miR-5615-3p, mmu-miR-5615-5p, mmu-miR-5627-3p, mmu-miR-5627-5p, mmu-miR-598-3p, mmu-miR-598-5p, mmu-miR-6537-3p, mmu-miR-6537-5p, mmu-miR-677-3p, mmu-miR-677-5p, mmu-miR-684, mmu-miR-692, mmu-miR-698-3p, mmu-miR-698-5p, mmu-miR-702-3p, mmu-miR-702-5p, mmu-miR-708-3p, mmu-miR-708-5p, mmu-miR-760-3p,
mmu-miR-760-5p, mmu-miR-7a-1-3p, mmu-miR-7a-5p, mmu-miR-9-3p, mmu-miR-9-5p, mmu-miR-92a-1-5p, mmu-miR-92a-3p, mmu-miR-96-3p, mmu-miR-96-5p, Mnd1, Mnmip1, Mocs1, Morc2a, Morn4, Morn5, Mpc2, Mpdu1, Mpdz, Mpg, Mpped2, Mre11a, Mreg, Mrfap1, Mrm1, Mrpl12,
Mrpl17, Mrpl18, Mrpl3, Mrpl32, Mrpl34, Mrpl37, Mrpl40, Mrpl49, Mrpl58, Mrps15, Mrrf, Msantd3, Msh4, Msh6, Msl1, Msl2, Msmo1, Msra, Msto1, Mta1, Mta3, Mtarc2, Mtch2, Mtcl2, Mtcp1,
Mtfr1, Mthfd1, Mthfd2l, Mthfs, Mtmr10, Mtmr12, Mtmr2, Mtmr3, Mtor, Mtpn, Mtr, Mttp, Mtx1, Mus81, Mvb12b, Mybl2, Mybpc2, Mybpc3, Myd88, Myef2, Myh9, Myl4, Mylpf, Myo1c, Myo5a,
Myo9a, Myoz3, Mzt1, N4bp1, Naa11, Naa15, Naa30, Nabp2, Nacc1, Nadk, Naf1, Naga, Nalcn, Nap1l1, Napa, Nat8f1, Nck1, Nck2, Nckap1, Nckipsd, Ncln, Ncoa3, Ncoa5, Ncoa7, Ncor1,
Ncs1, Nde1, Ndel1, Ndfip1, Ndufa10, Ndufa11, Ndufa12, Ndufa2, Ndufab1, Ndufaf4, Ndufaf6, Ndufb2, Ndufs2, Ndufs3, Ndufs4, Ndufs6, Ndufs7, Ndufv2, Neat1, Nedd1, Nedd4, Nek4, Nek8, Nek9, Nelfb,
Nenf, Neu1, Nf2, Nfatc2, Nfatc4, Nfe2l1, Nfib, Nfkb1, Nfkb2, Nfkbia, Nfya, Nfyb, Nfyc, Nhlrc2, Niban2, Nid2, Nin, Nipa1, Nlgn2, Nln, Nlrp5-ps, Nlrx1, Nme2, Nme4, Nmnat1,
Nmral1, Nmt2, Nob1, Noc2l, Noc4l, Nom1, Nop56, Nos3, Notch1, Nox4, Noxo1, Npepl1, Npepps, Nphs1os, Nploc4, Npm1, Nr2c2, Nr2c2ap, Nr2f6, Nr4a2, Nrdc, Nrf1, Nrip1, Nrp, Nrros,
Nsd1, Nsfl1c, Nsmaf, Nsmce3, Nsmf, Nt5c2, Nt5c3, Ntmt1, Ntn3, Ntpcr, Nuak1, Nub1, Nucb1, Nudt15, Nudt16l1, Nudt19, Nudt8, Nufip2, Nup153, Nup188, Nup205, Nup214, Nup50, Nup54, Nup58,
Nup98, Nxf1, Nxn, Nynrin, Oaz1, Oaz1-ps, Obi1, Obsl1, Ociad1, Ogfr, Oip5os1, Ola1, Opa1, Orai1, Orai3, Orc6, Osbpl1a, Oser1, Osgin2, Otub1, Otud4, Otud7b, Otulinl, Oxld1, Oxsm,
P2rx7, P3h3, P3h4, P3r3urf, Pabir1, Pabpc1, Pabpc4l, Pacs1, Pacs2, Pafah1b1, Pafah1b2, Paip1, Pak2, Palm3, Pan3, Pank3, Papln, Papolb, Paqr9, Pard3b, Pard6b, Park7, Parp1, Parp10, Parvb,
Patj, Paxbp1, Pbrm1, Pcbp1, Pcbp2, Pced1a, Pced1b, Pcid2, Pck2, Pcmt1, Pcnp, Pdap1, Pdcd10, Pdcd7, Pde12, Pde6g, Pdgfc, Pdhx, Pdia3, Pdia4, Pdik1l, Pdk1, Pdpr, Pds5a, Pdss1,
Pdzk1, Perp, Pex2, Pex39, Pfkfb2, Pfn4, Pgap4, Pgap6, Pgp, Pgs1, Phactr2, Phax, Phb2, Phc2, Phc3, Pheta1, Phf14, Phf20l1, Phip, Phkb, Phlda3, Phlpp2, Phrf1, Phtf1, Phykpl,
Pi4kb, Pick1, Piezo1, Pigh, Pigl, Pigp, Pigq, Pigx, Pik3cb, Pik3cd, Pink1, Pinlyp, Pip4k2b, Pisd-ps2, Pithd1, Pitpnm1, Piwil2, Pkd1, Pkd2, Pkdrej, Pkp3, Pla2g15, Plaa, Plagl2, Platr14,
Platr22, Platr8, Plcg1, Pld3, Plekha3, Plekhb1, Plekhg4, Plekhm1, Plk4, Plod1, Plod3, Plpp7, Plxna1, Plxnb1, Plxnb2, Pm20d2, Pmaip1, Pmm1, Pmpca, Pnisr, Pnn, Pnpla2, Pold2, Poldip3, Polg2,
Poli, Polr1a, Polr1d, Polr1g, Polr2h, Polr2m, Polr3c, Polr3e, Pom121, Pom121l2, Pomgnt1, Pop7, Por, Pou3f1, Pou5f1, Ppat, Ppdpf, Ppia, Ppid, Ppif, Ppig, Ppil6, Ppm1a, Ppm1g, Ppm1n,
Ppme1, Ppp1r15b, Ppp1r16a, Ppp1r3d, Ppp1r3e, Ppp1r3f, Ppp1r9a, Ppp2ca, Ppp2r1b, Ppp2r2a, Ppp2r2d, Ppp2r3a, Ppp2r3c, Ppp2r5d, Ppp2r5e, Ppp4r1, Ppp4r1l-ps, Ppp5c, Ppp6r2, Prdm15, Prdx1, Prdx3, Prelid3a, Prkaca, Prkacb,
Prkag2, Prkdc, Prmt2ip, Prmt7, Proca1, Prpf39, Prpf4, Prpf4b, Prpf8, Prpsap1, Prr12, Prr15l, Prr5, Prr7, Prrc2a, Prrc2b, Prrc2c, Prrg3, Psat1, Psd2, Psen1, Pskh1, Psma1, Psma2, Psma3,
Psma4, Psma5, Psma6, Psma8, Psmb5, Psmb6, Psmc4, Psmd11, Psmd14, Psmd3, Psmd7, Psme3, Psme3ip1, Psph, Pstpip1, Ptbp1, Ptbp2, Ptcd2, Ptcra, Pter, Ptges2, Ptges3, Ptk2, Ptma, Ptms,
Ptp4a1, Ptp4a2, Ptpa, Ptpdc1, Ptpn11, Ptpn20, Ptpn9, Pum1, Pum2, Pura, Pwp1, Pwwp2b, Pwwp3a, Pxmp2, Pycr2, Pycr3, Pygo1, Qars1, Qser1, R3hcc1l, R3hdm1, R74862, Rab1, Rab11b, Rab11fip2,
Rab11fip5, Rab12, Rab14, Rab1b, Rab22a, Rab23, Rab28, Rab2a, Rab30, Rab34, Rab39b, Rab5a, Rabep1, Rabggtb, Rabl6, Rac1, Rad23b, Rad51c, Rad54b, Rad54l2, Rae1, Raet1a, Raf1, Rai1, Rala,
Ralbp1, Ralgapa1, Raly, Ran, Ranbp1, Ranbp17, Ranbp2, Ranbp3, Ranbp9, Rapgef1, Rasa2, Rasd2, Rassf1, Raver1, Raver2, Rb1cc1, Rbak, Rbbp6, Rbbp8, Rbck1, Rbks, Rbl2, Rbm12, Rbm12b1, Rbm12b2,
Rbm14, Rbm15b, Rbm17, Rbm22, Rbm25, Rbm26, Rbm27, Rbm33, Rbm39, Rbm6, Rbm7, Rbmxl1, Rbmxl2, Rbp7, Rbx1, Rc3h2, Rcbtb1, Rcc2, Rcn2, Rcor1, Rdh14, Rdh5, Rdx, Rec114, Reep3,
Reep4, Reep5, Rela, Repin1, Resf1, Retreg2, Retsat, Rev1, Rex1bd, Rexo4, Rfesd, Rfk, Rfwd3, Rfx1, Rfxap, Rgmb, Rgp1, Rgs22, Rgs9bp, Rhbdd3, Rhbdf1, Rhbdl2, Rhoa, Rhog, Rhoq,
Rhot1, Ric1, Ric8b, Rif1, Rims2, Riok1, Rita1, Rlbp1, Rmdn2, Rmi1, Rmi2, Rmnd1, Rmnd5a, Rn4.5s, Rn45s, Rnaseh2c, Rnf10, Rnf103, Rnf11, Rnf123, Rnf13, Rnf138, Rnf139, Rnf14, Rnf151,
Rnf166, Rnf169, Rnf17, Rnf180, Rnf19a, Rnf2, Rnf215, Rnf227, Rnf4, Rnf44, Rnf7, Rnf8, Rnls, Rnpep, Rnpepl1, Rnu12, Rock2, Rp2, Rp9, Rpap3, Rpia, Rpl10l, Rpl14, Rpl19, Rpl21,
Rpl22, Rpl23, Rpl27, Rpl28, Rpl3, Rpl30, Rpl35, Rpl36al, Rpl37, Rpl38, Rpl4, Rplp0, Rps14, Rps17, Rps19, Rps2, Rps20, Rps21, Rps24, Rps27a, Rps27l, Rps5, Rps6, Rps6ka2, Rps6ka4,
Rragc, Rras2, Rreb1, Rrn3, Rsph3b, Rsrc1, Rtca, Rtf1, Rtl6, Rufy1, Ruvbl2, Rxylt1, Ryk, S100pbp, Sack1d, Sack1e, Samd10, Samtor, Sap18, Sap18b, Sap25, Sapcd2, Sar1b, Sarnp, Sars2,
Sart3, Sbds, Sc5d, Scaf1, Scaf11, Scaf8, Scamp2, Sccpdh, Scfd2, Scg5, Sco2, Scoc, Scyl1, Sdccag8, Sdf2, Sdf4, Sdhaf2, Sdhb, Sec14l4, Sec24b, Sec61a1, Sec62, Seh1l, Selenoo, Selenot,
Sem1, Sema3f, Senp2, Senp6, Senp8, Sephs1, Septin7, Septin8, Serinc3, Serpinb6a, Sertad2, Sesn1, Sestd1, Set, Setd1a, Setd1b, Setd2, Setd3, Setd5, Setmar, Setx, Sf1, Sf3b1, Sf3b3, Sf3b4,
Sfi1, Sfmbt1, Sfpq, Sft2d3, Sgcd, Sgk1, Sgo1, Sgpp1, Sh2d4a, Sh3bp2, Sh3gl1, Sh3gl2, Sh3glb1, Sharpin, Shc1, Shc2, She, Shld2, Shoc2, Shox2, Siae, Siah1a, Sidt2, Sike1, Sil1,
Simc1, Sin3b, Siva1, Ska3, Ski, Slain1, Slain2, Slc12a7, Slc23a2, Slc25a10, Slc25a32, Slc25a33, Slc25a36, Slc25a40, Slc25a42, Slc25a43, Slc25a45, Slc27a3, Slc29a3, Slc30a1, Slc30a10, Slc30a4, Slc30a5, Slc35a3, Slc35f5,
Slc38a6, Slc39a13, Slc39a3, Slc39a6, Slc39a9, Slc44a1, Slc48a1, Slc49a4, Slc4a11, Slc4a7, Slc5a6, Slc6a6, Slc6a9, Slc72a1, Slc7a6, Slc9a8, Slf1, Slf2, Slfn14, Sltm, Smad2, Smad4, Smad7, Smagp, Smap1,
Smarca5, Smarca5-ps, Smarcad1, Smarcc2, Smarcd2, Smarcd3, Smarce1, Smc6, Smcr8, Smg1, Smg5, Smg6, Smg9, Smim10l1, Smndc1, Smo, Smpd2, Smpd4, Smurf2, Smyd2, Smyd5, Snapin, Sncg, Snhg15, Snhg4,
Snhg6, Snhg9, Snora21, Snora26, Snora41, Snora64, Snora74a, Snora78, Snora81, Snord110, Snord16a, Snord19, Snord2, Snord43, Snord45b, Snord45c, Snord57, Snord58b, Snord69, Snord72, Snord83b, Snord87, Snrnp70, Snrpb, Snrpd1,
Snrpd3, Snx14, Snx15, Snx2, Snx21, Snx24, Snx3, Snx4, Snx9, Soat1, Socs2, Socs3, Socs6, Socs7, Sod1, Sod2, Son, Sos1, Sox15, Sox18, Sox2, Sp3, Spa17, Spag5, Spart,
Spast, Spata17, Spata25, Spata6, Spdya, Spdye4b, Speg, Spesp1, Spg7, Sphk2, Spink10, Spint2, Spmap1, Spmip1, Spmip4, Spo11, Spout1, Spry2, Spry4, Spryd3, Sptbn1, Sptssa, Sqstm1, Src, Srebf1,
Srf, Srp19, Srp9, Srpk1, Srsf1, Srsf10, Srsf11, Srsf7, Ss18, Ss18l1, Ssna1, Ssrp1, St13, St14, St3gal3, St6galnac2, St6galnac4, St6galnac6, St7l, Stamos, Stard3nl, Stard7, Stau1, Stau2, Stim1,
Stim2, Stk24, Stk25, Stk3, Stk31, Stk32c, Stkld1, Stoml1, Strada, Strn3, Strn4, Stx12, Stx16, Stx17, Stx3, Stx4a, Stxbp4, Sub1, Suclg2, Sufu, Sugp1, Sumf1, Sumo1, Sun1, Supv3l1,
Surf4, Susd6, Swi5, Swt1, Syce2, Sycp1, Sycp3, Syf2, Syngr2, Syt14, Syt9, Tab1, Tada3, Taf1b, Taf5l, Taf7l2, Taf8, Tafa5, Tamalin, Tango2, Taok1, Tapt1, Tardbp, Tasor, Tatdn2,
Tatdn3, Tax1bp1, Tbc1d10b, Tbc1d10c, Tbc1d12, Tbc1d14, Tbc1d22bos, Tbc1d24, Tbc1d5, Tbc1d8, Tbc1d9, Tbc1d9b, Tbca, Tbl1xr1, Tbrg3, Tcaim, Tceanc2, Tcerg1, Tcf12, Tcf7, Tcta, Tcte2, Tctn1, Tdrd12, Tdrd3,
Tef, Tent2, Tent4b, Tent5b, Tepsin, Terb1, Terc, Tesk1, Tet2, Tex12, Tex14, Tex19.1, Tex19.2, Tex264, Tfdp1, Tfeb, Tfrc, Tgds, Tgfbr1, Thap12, Thap2, Thap3, Thap4, Thap7, Thbs3,
Thnsl2, Thoc7, Thrap3, Thumpd1, Thumpd2, Thumpd3, Tia1, Ticrr, Tigd5, Timp2, Tjp1, Tk2, Tkfc, Tkt, Tle5, Tlk2, Tm2d1, Tm2d2, Tm9sf2, Tm9sf3, Tmco4, Tmed2, Tmed7, Tmem11, Tmem115,
Tmem127, Tmem131, Tmem134, Tmem143, Tmem165, Tmem170b, Tmem175, Tmem183a, Tmem198, Tmem200b, Tmem201, Tmem203, Tmem208, Tmem214, Tmem231, Tmem245, Tmem248, Tmem256, Tmem268, Tmem50b, Tmem64, Tmem65, Tmem8b, Tmem94, Tmem97,
Tmod3, Tmpo, Tmsb4x, Tmtc3, Tmub1, Tmx4, Tnfsf12, Tnks2, Tnpo1, Tnpo2, Tnrc6a, Top1, Top2b, Top3b, Topaz1, Topbp1, Tor1aip2, Tpd52l2, Tpi1, Tpm2, Tpm4, Tpp2, Tpr, Tpst2, Traf3ip2os1,
Trafd1, Trappc6a, Trex1, Trim23, Trim27, Trim28, Trim33, Trim35, Trim39, Trim44, Trim52, Trip13, Triqk, Trit1, Trmt1, Trmt2a, Trmu, Trnau1ap, Trnp1, Trp53bp2, Trpc4ap, Trpm7, Trrap, Trub1, Tsc22d4,
Tsen34, Tshz1, Tspan3, Tspan32, Tspyl5, Tsr2, Tsr3, Tssk1, Tst, Tstd2, Ttc13, Ttc39a, Ttc39c, Ttc7b, Ttc9c, Ttk, Ttll12, Ttll4, Ttpa, Ttpal, Ttyh2, Tuba1b, Tuba1c, Tubd1, Tubgcp5,
Tug1, Tulp2, Twf2, Twsg1, Txn1, Txndc15, Txndc17, Txndc5, Txnl1, Tymp, Tyro3, Tysnd1, U2af1, U2af2, U2surp, Uap1l1, Uba2, Uba52, Ubald1, Ubald2, Ubap2l, Ubc, Ube2b, Ube2d2a, Ube2e1,
Ube2i, Ube2j2, Ube2k, Ube2l3, Ube2m, Ube2n, Ube2q2, Ube2r2, Ube2s, Ube2w, Ube3a, Ubfd1, Ubl3, Ubox5, Ubp1, Ubqln1, Ubqln4, Ubr2, Ubr3, Ubtd2, Ubtf, Ubxn2a, Ubxn4, Ubxn6, Ubxn7,
Ubxn8, Uck1, Uck2, Uckl1, Ufd1, Ufl1, Ufm1, Uhmk1, Uhrf2, Ulk1, Ulk2, Unc13d, Unc50, Unc93b1, Ung, Unk, Upf1, Uqcc1, Uqcc5, Uqcrb, Uqcrc2, Uqcrfs1, Uqcrh, Urah, Urgcp,
Usf2, Usp13, Usp14, Usp16, Usp19, Usp21, Usp24, Usp28, Usp3, Usp30, Usp39, Usp40, Usp46, Usp5, Usp7, Usp8, Utf1, Utp11, Utp14b, Utp15, Utp4, Uvssa, Vamp8, Vangl2, Vars1,
Vcp, Vdac1, Vkorc1l1, Vmac, Vps16, Vps26a, Vps35, Vps36, Vps37a, Vps37c, Vps37d, Vps4a, Vps51, Vrk1, Vrk2, Vsig2, Vwa8, Wac, Wapl, Wasf2, Wasf3, Wasl, Wbp11, Wbp4, Wdfy3,
Wdr12, Wdr18, Wdr26, Wdr41, Wdr48, Wdr82, Wdr89, Wfdc2, Wfdc3, Whamm, Wtap, Wtip, Xpo1, Xpo4, Xpo5, Xpo7, Xrn1, Xrn2, Xylt2, Ybx1, Ybx3, Yes1, Yipf4, Yju2b, Ylpm1,
Ypel5, Ythdc1, Ythdf1, Ywhab, Ywhae, Ywhaq, Zbed4, Zbed6, Zbtb10, Zbtb2, Zbtb24, Zbtb25, Zbtb34, Zbtb35, Zbtb39, Zbtb41, Zbtb42, Zbtb47, Zbtb7a, Zbtb8os, Zc2hc1a, Zc3h11a, Zc3h14, Zc3h15, Zc3h18,
Zc3h3, Zc3h4, Zc3hav1l, Zcchc24, Zcrb1, Zdhhc1, Zdhhc13, Zdhhc16, Zdhhc17, Zdhhc20, Zdhhc21, Zdhhc24, Zfand5, Zfc3h1, Zfhx2, Zfhx3, Zfp105, Zfp11, Zfp112, Zfp12, Zfp148, Zfp219, Zfp236, Zfp24, Zfp26,
Zfp263, Zfp275, Zfp28, Zfp280b, Zfp280d, Zfp282, Zfp296, Zfp3, Zfp318, Zfp319, Zfp335, Zfp341, Zfp354c, Zfp358, Zfp365, Zfp36l1, Zfp36l2, Zfp383, Zfp386, Zfp398, Zfp410, Zfp422, Zfp423, Zfp438, Zfp446,
Zfp451, Zfp46, Zfp507, Zfp512b, Zfp518b, Zfp52, Zfp523, Zfp532, Zfp551, Zfp568, Zfp574, Zfp592, Zfp598, Zfp606, Zfp607b, Zfp638, Zfp639, Zfp64, Zfp652os, Zfp655, Zfp664, Zfp688, Zfp706, Zfp710, Zfp740,
Zfp746, Zfp771, Zfp777, Zfp781b, Zfp783, Zfp868, Zfx, Zfyve16, Zkscan17, Zkscan3, Zmat3, Zmym1, Zmym2, Zmym6, Zmynd11, Zmynd19, Zmynd8, Znfx1, Znhit6, Zpbp, Zranb2, Zranb3, Zswim8, Zw10, Zxdc,
Zyg11b, Zzz3
